Gene list: methyl isocyanate
Species: Homo sapiens
Database: Harmonizome dataset CTD Gene-Chemical Interactions
Description: Methane modified by a single isocyanato substituent. (Chemical Entities of Biological Interest Ontology, CHEBI_59059)
Link: http://ctdbase.org/detail.go?type=chem&acc=C008461
Set type: chemical
Association: gene-chemical associations by manual literature curation
Measurement: association by literature curation

Genes (12):
CDK2, IFNG, CDKN1A, MGMT, PCNT, SLC4A1, IL2, TP53, IL4, CCNE1, AURKB, IL10
